Gene list: Purpura, Thrombotic Thrombocytopenic
Species: Homo sapiens
Database: Harmonizome dataset DisGeNET Gene-Disease Associations
Link: https://www.disgenet.org/browser/0/1/0/C0034155
Set type: disease
Association: gene-disease associations curated from genetic association studies
Measurement: genetic association by data aggregation from genome-wide association and other genetic association studies

Genes (78):
ABCA1, ABO, ACCS, ACSS2, ADAMTS13, ADAMTSL4, APOA1, APOH, BRF1, C3, CACNA1S, CASP1, CASP3, CASP8, CCL2, CD19, CD248, CD27, CD46, CFH, CFHR1, CFHR3, CFLAR, CLEC1B, CRISP2,
CRP, CSF3, DGKE, ELAVL1, EPHB1, F2, F3, FLT4, GHRH, HLA-DQB1, HLA-DRB1, HLA-DRB3, HLA-DRB4, HP, IFNB1, IFNG, IL1B, IL33, JAK2, KCNH8, KRT20, MAPKAPK2, MS4A1, MT-CO2, NRAS,
PHEX, PKD2L1, PLA2G15, PLG, PRSS55, PTGS2, PTPN22, PTX3, RBM45, RMDN2, S100B, SERPINE1, SERPINF1, SERPINF2, SH3BP4, SLC25A10, SPZ1, STAT3, TFPI, TGFB1, THBD, THBS1, TLR9, TNFRSF13C, TNFSF10,
VWF, WAS, ZFP36
